Organism: Danio rerio
Source: ZFIN single-gene phenotypes, by affected structure or process
Aspect: biological process

Genes whose perturbation gives this phenotype (2):
- gtpbp3 (GTP binding protein 3, mitochondrial): (decreased occurrence) gtpbp3<zf2239/zf2239> (AB) ZDB-PUB-190328-4
- sdhb (succinate dehydrogenase complex, subunit B, iron sulfur (Ip)): (process quality) sdhb<rmc200/rmc200> (AB) ZDB-PUB-201120-54

Phenotype: mitochondrial electron transport, succinate to ubiquinone
The transfer of electrons from succinate to ubiquinone that occurs during oxidative phosphorylation, mediated by the multisubunit enzyme known as complex II.
Identifier: GO:0006121
Synonyms: mitochondrial electron transport, succinate to coenzyme Q; oxidative phosphorylation, succinate to ubiquinone
Parent terms: is a aerobic electron transport chain; part of mitochondrial ATP synthesis coupled electron transport
